hsa-miR-25-3p
Homo sapiens, Harmonizome dataset MiRTarBase microRNA Targets

Link: http://mirtarbase.mbc.nctu.edu.tw/php/detail.php?mirtid=MIRT000983
Set type: microRNA
Association: target gene-microRNA associations from low-throughput or high-throughput microRNA targeting studies
Measurement: association by data aggregation

Genes (177):
ACP1 ACSS1 ACTL6A ADAMTSL1 AGO1 ANKIB1 ANKRD18A ANXA11 AP3M1 ARHGAP17 ARPC3 ARPC5L ASS1 ATN1 BCL2L11 BPTF BTBD7 BZW1 C2CD5 CABIN1 CCDC186 CCL26 CCNE2 CDH1 CDK4
CDKN1C CEP170B CEP85 CFAP184 CHCHD10 CHRAC1 CLIC1 CLSPN CNOT11 COPS3 CRYBG1 CTC1 CTNNBL1 CTSE DCTN1 DDX23 DDX49 DEAF1 DENND4A DENND5A DHX9 DKK4 DNM1L DPH7 EEF1A1
EIF4B EIF4G2 EIF5A EIF5A2 ELF4 EMD EME2 EP300 ETFA EXOC6B EZH2 EZR FECH FNBP1 FNDC3B GAPDH GPBP1 GPR157 H2AC18 H2BC18 HMBS HNRNPA1 HSP90AA1 HSPA1B HSPA8
HYAL1 IFT54 ITGB1 ITM2B KAT2B KATNB1 KCTD15 KIF23 KLF4 LOXHD1 MARCHF6 MBD1 MDM2 MLEC NAT1 NDE1 NDUFAF3 NHP2 NOL12 NOTCH2 NPM1 NRN1 NSMAF NSMCE3 NVL
PALS2 PARL PCDH7 PDGFRL PDK2 PDXP PELO PEX5 PGRMC1 PHB2 PHKA1 PHTF1 PKDCC PLEKHA5 PRKAR1A PRMT5 PRPF8 PRRC2A PSMB4 RAPGEF1 RBM27 RCOR1 RNASEH2A RNGTT ROBO1
RPL26 RPL7A RPS14 RPS28 RPS3A RPSA RYR2 SBNO2 SCAF4 SEMA4D SERTAD3 SETD1B SLC12A4 SLC4A7 SMAD7 SMAP1 SMAP2 SNPH SNTB2 SREBF1 SRPRA SRRM2 SSRP1 STAG1 STING1
STXBP1 SUPT16H SYNPR TLN1 TMUB1 TNPO2 TP53 TRAP1 TRAPPC2 TSFM TSHZ3 TSLIG1 TUBB TUBB4B TUBGCP4 TUSC3 TVP23B UBAP2L UBR1 VMP1 WDR11 XPC YBX1 ZDHHC8 ZNF346
ZNF557 ZNF682
